Organism: Homo sapiens
Source: Harmonizome dataset Pathway Commons Protein-Protein Interactions
Set type: interacting protein
Association: protein-protein associations from low-throughput or high-throughput protein-protein interaction data
Measurement: association by data aggregation

Genes (6):
- ACTB (actin beta)
- APP (amyloid beta precursor protein)
- CIB1 (calcium and integrin binding 1)
- ELAVL1 (ELAV like RNA binding protein 1)
- H4C6 (H4 clustered histone 6)
- POLR2A (RNA polymerase II subunit A)

Gene set: IFI6
interferon, alpha-inducible protein 6. This gene was first identified as one of the many genes induced by interferon. The encoded protein may play a critical role in the regulation of apoptosis. A minisatellite that consists of 26 repeats of a 12 nucleotide repeating element resembling the mammalian splice donor consensus sequence begins near the end of the second exon. Alternatively spliced transcript variants that encode different isoforms by using the two downstream repeat units as splice donor sites have been described. [provided by RefSeq, Jul 2008] (NCBI Entrez Gene Database, 2537)
Link: http://www.ncbi.nlm.nih.gov/gene/2537
